# NRF2 pathway

Organism: Homo sapiens
Source: Harmonizome dataset WikiPathways Pathways 2024
Set type: pathway
Association: protein-pathway associations from curated pathways
Measurement: association by literature curation

Genes (141):
SLC2A4, SLC2A6, SLC39A3, ABCC5, PDGFB, SLC6A3, UGT1A1, GCLC, SLC39A6, EGR1, MAFG, EPHA3, HMOX1, SLC39A13, SRXN1, SLC6A18, SLC2A12, GPX3, CBR3, ALDH3A1, SQSTM1, SLC6A15, MGST3, GGT1, GSTM1,
SERPINA1, GSTT2, MAFF, SLC5A9, SLC5A4, GSTA2, FTL, AGER, SLC39A2, PRDX1, SLC2A7, SLC39A10, GPX2, SLC5A1, SLC5A12, SLC6A7, SLC39A7, UGT1A6, KEAP1, PGD, SLC39A11, ME1, ADH7, ABCC3, UGT1A4,
SLC5A8, SLC2A11, SLC6A2, PPARD, GSTM3, SLC39A1, DNAJB1, CBR1, SLC5A7, SLC6A11, SLC6A9, SLC2A14, SLC6A4, MGST2, TXN, TGFB1, CYP4A11, UGT2B7, SLC39A5, SLC2A10, UGT1A7, SOD3, HSP90AA1, GSTP1, SLC2A13,
NQO1, NRG1, SLC6A17, SLC39A8, SLC2A8, SLC2A2, HGF, SLC39A4, HSP90AB1, SLC5A6, NFE2L2, SLC5A10, HSPA1A, EPHA2, SLC6A6, FTH1, GSTA4, TGFA, CES5A, ABCC2, SLC39A14, BLVRB, SLC6A8, SLC2A5, SLC5A2,
SLC6A16, GCLM, GSTA3, ABCC4, SLC5A5, GSTA5, FGF13, CES2, SLC5A3, SLC6A19, TGFB2, SLC6A1, CES4A, GSR, G6PD, PRDX6, SLC39A9, SLC6A14, UGT1A9, GSTM4, TXNRD1, GSTA1, SLC2A3, SLC6A13, HBEGF,
PTGR1, GSTM2, SLC6A20, CES3, SLC2A9, SLC2A1, SLC7A11, GSTM5, SLC5A11, TXNRD3, SLC39A12, CES1, TGFBR2, CYP2A6, SLC6A5, RXRA

Link: https://www.wikipathways.org/pathways/WP2884.html
